Disease: agammaglobulinemia 3
Species: Mus musculus
Database: Alliance of Genome Resources disease annotations
Description: An agammaglobulinemia that has material basis in homozygous mutation in the CD79A gene on chromosome 19q13.2.
Identifier: DOID:0081137
Synonyms: Agammaglobulinemia 3, Autosomal Recessive; AGAMMAGLOBULINEMIA, AUTOSOMAL RECESSIVE, DUE TO CD79A DEFECT; AGM3; CD79A-RELATED CONDITION
Parent terms: is a autosomal recessive disease; is a agammaglobulinemia
Evidence codes: IEA electronic annotation

Associated genes (1):
- Cd79a (CD79A antigen (immunoglobulin-associated alpha)): implicated via orthology, IEA based on CD79A (Hsa)
